Pathway: Signaling by Erythropoietin
Species: Rattus norvegicus
Database: Reactome, Enrichment Map gene sets
Identifier: 10186899
Note: members projected from human orthologs

Genes (17):
- Grb2 (growth factor receptor bound protein 2)
- Pik3r1 (phosphoinositide-3-kinase regulatory subunit 1)
- Shc1 (SHC adaptor protein 1)
- Pik3r5 (phosphoinositide-3-kinase, regulatory subunit 5)
- Pik3cd (phosphatidylinositol-4,5-bisphosphate 3-kinase, catalytic subunit delta)
- Jak2 (Janus kinase 2)
- Epo (erythropoietin)
- Vav1 (vav guanine nucleotide exchange factor 1)
- Gab1 (GRB2-associated binding protein 1)
- Lyn (LYN proto-oncogene, Src family tyrosine kinase)
- Pik3cg (phosphatidylinositol-4,5-bisphosphate 3-kinase, catalytic subunit gamma)
- Epor (erythropoietin receptor)
- Pik3cb (phosphatidylinositol-4,5-bisphosphate 3-kinase, catalytic subunit beta)
- Pik3ca (phosphatidylinositol-4,5-bisphosphate 3-kinase, catalytic subunit alpha)
- Rapgef1 (Rap guanine nucleotide exchange factor 1)
- Crkl (CRK like proto-oncogene, adaptor protein)
- Irs2 (insulin receptor substrate 2)
